TSHZ1
Homo sapiens, miEAA, miRTarBase mature

microRNAs (14):
- hsa-miR-124-3p
- hsa-miR-1297
- hsa-miR-1305
- hsa-miR-26a-5p
- hsa-miR-26b-5p
- hsa-miR-4465
- hsa-miR-488-3p
- hsa-miR-498-5p
- hsa-miR-548an
- hsa-miR-5582-5p
- hsa-miR-5680
- hsa-miR-5681a
- hsa-miR-6513-3p
- hsa-miR-6730-5p
